Organism: Rattus norvegicus
Source: Rat Genome Database disease ontology annotations
Evidence codes: IEP expression pattern

Genes annotated directly (1):
- Atp2a2 (ATPase sarcoplasmic/endoplasmic reticulum Ca2+ transporting 2): treatment, IEP PMID:27737323

Disease: euthyroid sick syndrome
Conditions of abnormal THYROID HORMONES release in patients with apparently normal THYROID GLAND during severe systemic illness, physical TRAUMA, and psychiatric disturbances. It can be caused by the loss of endogenous hypothalamic input or by exogenous drug effects. The most common abnormality results in low T3 THYROID HORMONE with progressive decrease in THYROXINE; (T4) and TSH. Elevated T4 with normal T3 may be seen in diseases in which THYROXINE-BINDING GLOBULIN synthesis and release are increased.
Identifier: DOID:2856
Synonyms: euthyroid sick syndromes; High T4 Syndrome; High T4 Syndromes; Low T3 and Low T4 Syndrome; Low T3 High T4 Syndrome; Low T3 Low T4 Syndrome
Parent terms: is a syndrome; is a thyroid gland disease
